Organism: Sus scrofa
Source: Gene Ontology annotations
Aspect: biological process
Evidence codes: IEA electronic annotation

Genes annotated directly (2):
- RAMAC (RNA guanine-7 methyltransferase activating subunit): involved in, IEA
- RNMT (RNA guanine-7 methyltransferase): involved in, IEA

GO term: RNA 5'-cap (guanine-N7)-methylation
The process whereby a guanine in 5-cap is methylated at the N7 position of guanine.
Identifier: GO:0106005
Parent terms: is a RNA (guanine-N7)-methylation; part of 7-methylguanosine RNA capping
